# chemical compound accumulation: absent (1-diphospho-1D-myo-inositol 2,3,4,5,6-pentakisphosphate)

Organism: Saccharomyces cerevisiae S288C
Source: Saccharomyces Genome Database phenotype annotations

Genes whose perturbation gives this phenotype (2):
- KCS1 (inositol polyphosphate kinase KCS1): null, classical genetics, 1-InsP7 is undetectable in the null mutant PMID:41212925
- VIP1 (inositol polyphosphate kinase VIP1): null, classical genetics, 1-InsP7 is undetectable in the null mutant PMID:41212925

Parent terms: is a chemical compound accumulation: absent
